Organism: Homo sapiens
Source: Harmonizome dataset GO Biological Process Annotations 2023
Set type: biological process
Association: gene-biological process associations from curated gene annotations
Measurement: association by literature curation

Genes (63):
- ABL1 (ABL proto-oncogene 1, non-receptor tyrosine kinase)
- B2M (beta-2-microglobulin)
- CCDC88B (coiled-coil and HOOK domain protein 88B)
- CCL2 (C-C motif chemokine ligand 2)
- CCL5 (C-C motif chemokine ligand 5)
- CCR2 (C-C motif chemokine receptor 2)
- CD2 (CD2 molecule)
- CD209 (CD209 molecule)
- CD4 (CD4 molecule)
- CD47 (CD47 molecule)
- CRTAM (cytotoxic and regulatory T cell molecule)
- CTSG (cathepsin G)
- CYRIB (CYFIP related Rac1 interactor B)
- DUSP3 (dual specificity phosphatase 3)
- FCHO1 (FCH and mu domain containing endocytic adaptor 1)
- FGL1 (fibrinogen like 1)
- GNAO1 (G protein subunit alpha o1)
- GPNMB (glycoprotein nmb)
- HLA-DMA (major histocompatibility complex, class II, DM alpha)
- HLA-DMB (major histocompatibility complex, class II, DM beta)
- HLA-DOA (major histocompatibility complex, class II, DO alpha)
- HLA-DOB (major histocompatibility complex, class II, DO beta)
- HLA-DPA1 (major histocompatibility complex, class II, DP alpha 1)
- HLA-DQA1 (major histocompatibility complex, class II, DQ alpha 1)
- HLA-DQA2 (major histocompatibility complex, class II, DQ alpha 2)
- HLA-DQB2 (major histocompatibility complex, class II, DQ beta 2)
- HLA-DRA (major histocompatibility complex, class II, DR alpha)
- HLA-DRB1 (major histocompatibility complex, class II, DR beta 1)
- HLA-DRB3 (major histocompatibility complex, class II, DR beta 3)
- HLA-DRB4 (major histocompatibility complex, class II, DR beta 4)
- HLA-DRB5 (major histocompatibility complex, class II, DR beta 5)
- HSPD1 (heat shock protein family D (Hsp60) member 1)
- IL4I1 (interleukin 4 induced 1)
- ILDR2 (immunoglobulin like domain containing receptor 2)
- JAK3 (Janus kinase 3)
- KAT2A (lysine acetyltransferase 2A)
- LAPTM5 (lysosomal protein transmembrane 5)
- LAX1 (lymphocyte transmembrane adaptor 1)
- LCK (LCK proto-oncogene, Src family tyrosine kinase)
- LGALS3 (galectin 3)
- METTL3 (methyltransferase 3, N6-adenosine-methyltransferase complex catalytic subunit)
- MYDGF (myeloid derived growth factor)
- ORC3 (origin recognition complex subunit 3)
- PAG1 (phosphoprotein membrane anchor with glycosphingolipid microdomains 1)
- PRELID1 (PRELI domain containing 1)
- PRKCQ (protein kinase C theta)
- PTPN22 (protein tyrosine phosphatase non-receptor type 22)
- PYCARD (PYD and CARD domain containing)
- SIRPA (signal regulatory protein alpha)
- SIRPB1 (signal regulatory protein beta 1)
- SIRPG (signal regulatory protein gamma)
- SIT1 (signaling threshold regulating transmembrane adaptor 1)
- SPINK5 (serine peptidase inhibitor Kazal type 5)
- TBX21 (T-box transcription factor 21)
- THY1 (Thy-1 cell surface antigen)
- TIGIT (T cell immunoreceptor with Ig and ITIM domains)
- TIPE2 (TNF alpha induced protein 8 like 2)
- TNFRSF1B (TNF receptor superfamily member 1B)
- TNFSF11 (TNF superfamily member 11)
- TNFSF18 (TNF superfamily member 18)
- TNFSF8 (TNF superfamily member 8)
- TNFSF9 (TNF superfamily member 9)
- VTCN1 (V-set domain containing T cell activation inhibitor 1)

Gene list: regulation of T cell activation
Any process that modulates the frequency, rate or extent of T cell activation. (Gene Ontology, GO_0050863)
Link: http://amigo.geneontology.org/amigo/term/GO_0050863
